Organism: Homo sapiens
Source: Harmonizome dataset HPO Gene-Disease Associations
Set type: phenotype
Association: gene-phenotype associations by mapping disease genes to disease phenotypes
Measurement: association by data aggregation

Genes (16):
- ATM (ATM serine/threonine kinase)
- C1R (complement C1r)
- CD79A (CD79a molecule)
- CD79B (CD79b molecule)
- DNAAF1 (dynein axonemal assembly factor 1)
- GNPTAB (N-acetylglucosamine-1-phosphate transferase subunits alpha and beta)
- HYDIN (HYDIN axonemal central pair apparatus protein)
- ICOS (inducible T cell costimulator)
- IL2RG (interleukin 2 receptor subunit gamma)
- MGP (matrix Gla protein)
- NBN (nibrin)
- RPGR (retinitis pigmentosa GTPase regulator)
- TAP1 (transporter 1, ATP binding cassette subfamily B member)
- TAP2 (transporter 2, ATP binding cassette subfamily B member)
- TAPBP (TAP binding protein)
- TNFRSF13B (TNF receptor superfamily member 13B)

Gene set: recurrent bronchitis
An increased susceptibility to bronchitis as manifested by a history of recurrent bronchitis. (Human Phenotype Ontology, HP_0002837)
Link: http://compbio.charite.de/hpoweb/showterm?id=HP:0002837
